# sensitive to econazole

Organism: Schizosaccharomyces pombe
Source: PomBase single-locus phenotype annotations

A phenotype observed in the vegetative growth phase of the life cycle in which cells show increased sensitivity to econazole. Cells stop growing (and may die) at a concentration of econazole that allows wild type cells to grow.

Genes whose perturbation gives this phenotype (4):
- bfr1 (plasma membrane brefeldin A efflux transporter Bfr1): bfr1delta (deletion, cell growth assay) PMID:33223513
- rpl502 (60S ribosomal protein L5): rpl502delta (deletion, cell growth assay) PMID:33223513
- spt20 (SAGA complex subunit Spt20): spt20delta (deletion, cell growth assay) PMID:33223513
- spt7 (SAGA complex bromodomain subunit Spt7): spt7delta (deletion, cell growth assay) PMID:33223513

Identifier: FYPO:0007555
Synonyms: hypersensitive to econazole; sensitive to econazole during vegetative growth; sensitive to ECZ
Parent terms: is a increased sensitivity to chemical during vegetative growth
